# visual perception

Organism: Rattus norvegicus
Source: Gene Ontology annotations
Aspect: biological process
Evidence codes: IBA biological aspect of ancestor; IEA electronic annotation; ISO sequence orthology; ISS sequence or structural similarity

The series of events required for an organism to receive a visual stimulus, convert it to a molecular signal, and recognize and characterize the signal. Visual stimuli are detected in the form of photons and are processed to form an image.

Genes annotated directly (16):
- Pde6c (phosphodiesterase 6C): acts upstream of or within, ISO | involved in, IBA; IEA; ISO
- Guca1b (guanylate cyclase activator 1B): acts upstream of or within, ISO | involved in, IBA; IEA; ISO
- Crygc (crystallin, gamma C): involved in, IBA; ISO
- Abca4 (ATP binding cassette subfamily A member 4): acts upstream of or within, ISO | involved in, IEA
- Cabp4 (calcium binding protein 4): involved in, IBA; IEA; ISO
- Cryba4 (crystallin, beta A4): involved in, IBA; IEA; ISO
- Guca1a (guanylate cyclase activator 1A): acts upstream of or within, ISO | involved in, IBA; IEA; ISO
- Adgrv1 (adhesion G protein-coupled receptor V1): acts upstream of or within, ISO | involved in, IBA
- Cabp1 (calcium binding protein 1): involved in, ISS; IBA; ISO
- Crygd (crystallin, gamma D): involved in, IBA; ISO
- Crybb2 (crystallin, beta B2): acts upstream of or within, ISO | involved in, IBA
- Nxnl2 (nucleoredoxin-like 2): acts upstream of or within, ISO | involved in, IBA
- Opa1 (OPA1, mitochondrial dynamin like GTPase): involved in, ISS; ISO
- Gpatch11 (G patch domain containing 11): involved in, IBA; ISO
- Opn4 (opsin 4): involved in, IEA; ISS; ISO
- Bbs2 (Bardet-Biedl syndrome 2): involved in, ISS; ISO

Genes annotated directly: acts upstream of or within, ISO | involved in, IEA; ISO (6):
Cacna1f, Gnat1, Gnat2, Nyx, Rho, Rs1

Genes annotated directly: involved in, ISO (10):
- Atf6 (activating transcription factor 6)
- Cabp2 (calcium binding protein 2)
- Cnga1 (cyclic nucleotide gated channel subunit alpha 1)
- Col11a1 (collagen type XI alpha 1 chain)
- Col2a1 (collagen type II alpha 1 chain)
- Cryaa (crystallin, alpha A)
- Gpr179 (G protein-coupled receptor 179)
- Rdh11 (retinol dehydrogenase 11)
- Th (tyrosine hydroxylase)
- Zic2 (Zic family zinc finger 2)

Genes annotated directly: involved in, IBA (12):
Cryba1, Cryba2, Crybb1, Crybb3, Crybg3, Cryga, Crygb, Cryge, Crygf, Crygn, Crygs, Gucy2f

Genes annotated directly: acts upstream of or within, ISO (41):
Gabrr2, Rpgrip1, Nr2e1, Pdcl, Rcvrn, Vsx1, Bbs1, Hsf4, Sox14, Rpe65, Lypd6, Slc38a8, Gjd2, Lrit3, Rdh8, Lrit1, Nob1, Lamc3, Slitrk6, Gjc1, Lamb2, Glrb, Cln5, Elfn1, Bbs10,
Rdh10, Glra1, Pcdh15, Mfrp, Cln8, Myo5a, Ppt1, Cacnb2, Mip, Pax6, Ndufs4, Kcnj10, Olfm2, Slc4a7, Chrnb2, Epas1

Genes annotated directly: involved in, IEA (9):
- Gja3 (gap junction protein, alpha 3)
- Grk1 (G protein-coupled receptor kinase 1)
- Impg1 (interphotoreceptor matrix proteoglycan 1)
- Impg2 (interphotoreceptor matrix proteoglycan 2)
- Prph2 (peripherin 2)
- Rgr (retinal G protein coupled receptor)
- Rom1 (retinal outer segment membrane protein 1)
- Rrh (retinal pigment epithelium derived rhodopsin homolog)
- Slc24a1 (solute carrier family 24 member 1)

Genes annotated directly: involved in, IEA; ISO (15):
Rdh12, Gucy2e, Cngb3, Pde6a, Pde6g, Opa3, Pde6b, Rd3, Opn1mw, Cnga3, Opn1sw, Pde6h, Col1a1, Wfs1, Trpm1

Genes annotated directly: acts upstream of or within, ISO | involved in, ISO (4):
Myo7a, Rpgr, Crb1, Cfh

Genes annotated directly: involved in, ISS; IEA; ISO (4):
- Cngb1 (cyclic nucleotide gated channel subunit beta 1)
- Dram2 (DNA damage regulated autophagy modulator 2)
- Kcnk9 (potassium two pore domain channel subfamily K member 9)
- Slc4a10 (solute carrier family 4 member 10)

Further genes annotated to more specific terms (16):
Atp8a2, Best1, Cacna2d4, Cacnb4, Ccdc66, Cep250, Gja10, Gnat3, Grm6, Prcd, Rbp4, Reep6, Rgs9bp, Sema5a, Sema5b, Tulp1

Identifier: GO:0007601
Synonyms: sense of sight; sensory visual perception; vision
Parent terms: is a sensory perception of light stimulus
Child terms with annotated genes: detection of light stimulus involved in visual perception (26)
